# Rfx5 (regulatory factor X, 5 (influences HLA class II expression))

Organism: Mus musculus
Source: DoRothEA
Confidence scale: A (highest, curated) to E (lowest, predicted from motifs or co-expression)

Confidence B, negative mode of regulation (1):
- Col1a2 (collagen, type I, alpha 2)

Confidence B, positive mode of regulation (12):
Btn2a2, Cd74, H2-DMa, H2-DMb1, H2-DMb2, H2-Ea, H2-Eb2, H2-Oa, H2-Ob, Mr1, Psmb8, Tspan3
